# PPP4R1L

Organism: Homo sapiens
Source: miEAA, miRTarBase mature

microRNAs (4):
- hsa-miR-4539
- hsa-miR-335-5p
- hsa-miR-369-3p
- hsa-miR-27b-5p
